# GO0035338 long chain fatty acyl coa biosynthetic process

Organism: Homo sapiens
Source: miEAA, miRWalk GO mature

microRNAs (70):
hsa-miR-211-5p, hsa-miR-1229-3p, hsa-miR-455-3p, hsa-miR-16-5p, hsa-miR-197-3p, hsa-miR-92b-3p, hsa-miR-30a-5p, hsa-miR-1-3p, hsa-miR-155-5p, hsa-miR-339-5p, hsa-miR-615-3p, hsa-miR-1268a, hsa-miR-21-5p, hsa-miR-221-3p, hsa-miR-324-5p, hsa-miR-484, hsa-miR-93-5p, hsa-miR-19b-3p, hsa-miR-30b-5p, hsa-miR-331-3p, hsa-miR-874-3p, hsa-miR-10a-5p, hsa-miR-186-5p, hsa-miR-18a-3p, hsa-miR-1303,
hsa-miR-27b-3p, hsa-miR-30c-5p, hsa-miR-15a-5p, hsa-miR-17-5p, hsa-miR-296-3p, hsa-miR-191-5p, hsa-miR-378a-3p, hsa-miR-204-5p, hsa-miR-26b-5p, hsa-miR-193b-3p, hsa-let-7b-5p, hsa-miR-744-5p, hsa-miR-877-3p, hsa-miR-26a-5p, hsa-miR-320b, hsa-miR-324-3p, hsa-miR-34a-5p, hsa-miR-125b-5p, hsa-let-7c-5p, hsa-miR-93-3p, hsa-miR-92a-3p, hsa-miR-215-5p, hsa-miR-192-5p, hsa-miR-10b-5p, hsa-miR-124-3p,
hsa-miR-769-3p, hsa-miR-106b-5p, hsa-miR-652-3p, hsa-miR-942-5p, hsa-miR-326, hsa-miR-375-3p, hsa-miR-149-5p, hsa-miR-24-3p, hsa-miR-2110, hsa-miR-100-5p, hsa-miR-17-3p, hsa-miR-877-5p, hsa-miR-222-3p, hsa-miR-340-5p, hsa-miR-128-3p, hsa-miR-335-5p, hsa-miR-361-5p, hsa-miR-10a-3p, hsa-miR-130b-5p, hsa-miR-423-3p
